Organism: Rattus norvegicus
Source: Alliance of Genome Resources disease annotations
Evidence codes: IMP mutant phenotype

Associated genes (1):
- Htr2a (5-hydroxytryptamine receptor 2A): implicated, IMP PMID:17888573; IMP PMID:18930597

Further genes annotated to more specific terms (8):
- Ercc4l1 (excision repair cross-complementing rodent repair deficiency, complementation group 4-like 1)
- Ercc6 (ERCC excision repair 6, chromatin remodeling factor)
- Ercc4 (ERCC excision repair 4, endonuclease catalytic subunit)
- Igf1 (insulin-like growth factor 1)
- Igf1r (insulin-like growth factor 1 receptor)
- Nr3c1 (nuclear receptor subfamily 3, group C, member 1)
- Igf2 (insulin-like growth factor 2)
- Grm5 (glutamate metabotropic receptor 5)

Disease: inflammatory and toxic neuropathy
A neuropathy that is caused by drug ingestion, drug or chemical abuse, or industrial chemical exposure from the workplace or the environment.
Identifier: DOID:2537
Parent terms: is a neuropathy
Child terms with annotated genes: alcoholic neuropathy (5); polyneuropathy due to drug (3)
